Organism: Xenopus laevis
Source: Alliance of Genome Resources disease annotations
Evidence codes: IEA electronic annotation

Associated genes (2):
- capn1.L (calpain 1, (mu/I) large subunit L homeolog): implicated via orthology, IEA based on CAPN1 (Hsa)
- capn1.S (calpain 1, (mu/I) large subunit S homeolog): implicated via orthology, IEA based on CAPN1 (Hsa)

Disease: hereditary spastic paraplegia 76
A hereditary spastic paraplegia that has material basis in mutation in the CAPN1 gene on chromosome 11q13.
Identifier: DOID:0110821
Synonyms: autosomal recessive hereditary spastic paraplegia-76; autosomal recessive spastic paraplegia 76; autosomal recessive spastic paraplegia type 76; spastic paraplegia-76; SPG76; spinocerebellar ataxia, CAPN1-related
Parent terms: is a autosomal recessive disease; is a hereditary spastic paraplegia
